Organism: Homo sapiens
Source: DGIdb

Targets (11):
- GAPDH (glyceraldehyde-3-phosphate dehydrogenase): DTC
- RECQL (RecQ like helicase): DTC
- USP1 (ubiquitin specific peptidase 1): DTC
- VDR (vitamin D receptor): DTC
- TP53 (tumor protein p53): DTC
- BLM (BLM RecQ like helicase): DTC
- CYP2D6 (cytochrome P450 family 2 subfamily D member 6 (gene/pseudogene)): DTC
- ALDH1A1 (aldehyde dehydrogenase 1 family member A1): DTC
- MAPT (microtubule associated protein tau): DTC
- CASP1 (caspase 1): DTC
- CYP1A2 (cytochrome P450 family 1 subfamily A member 2): DTC

Compound: TCMDC-124224
